Organism: Xenopus laevis
Source: Alliance of Genome Resources disease annotations
Evidence codes: IEA electronic annotation

Associated genes (1):
- mrpl12.L (mitochondrial ribosomal protein L12 L homeolog): implicated via orthology, IEA based on MRPL12 (Hsa)

Disease: combined oxidative phosphorylation deficiency 45
A combined oxidative phosphorylation deficiency that has material basis in homozygous or compound heterozygous mutation in the MRPL12 gene on chromosome 17q25.3.
Identifier: DOID:0112113
Synonyms: COXPD45; MRPL12-RELATED CONDITION
Parent terms: is a autosomal recessive disease; is a combined oxidative phosphorylation deficiency
